Organism: Homo sapiens
Source: DisGeNET, all sources
Class: Neoplastic Process

Score below 0.1, mostly text-mined (7):
AFP, KRIT1, KPNA2, KITLG, TSPY1, TSPY3, TSPY10

Disease: Malignant germ cell neoplasm
UMLS: C4048549
